regulation of cell communication (GO:0010646)
Mus musculus, miEAA, GO Annotations indirect mature

microRNAs (20):
mmu-miR-105 mmu-miR-129-1-3p mmu-miR-129-2-3p mmu-miR-129-5p mmu-miR-150-5p mmu-miR-15a-5p mmu-miR-181a-5p mmu-miR-204-5p mmu-miR-24-3p mmu-miR-291a-3p mmu-miR-294-3p mmu-miR-295-3p mmu-miR-302a-3p mmu-miR-302b-3p mmu-miR-302d-3p mmu-miR-3108-5p mmu-miR-335-3p mmu-miR-34b-5p mmu-miR-5125 mmu-miR-5127
